Organism: Homo sapiens
Source: DIANA-TarBase v9 (part 1 of 2)

Targets supported by CLASH, HITS-CLIP (1):
- SRCAP (Snf2 related CREBBP activator protein)

Targets supported by Chimeric fragments (1):
CELF2

Targets supported by Chimeric fragments, HITS-CLIP, PAR-CLIP, qCLASH (1):
SLC7A5

Targets supported by Chimeric fragments, HITS-CLIP, qCLASH (1):
DLD

Targets supported by HITS-CLIP (3831):
A2M, AAAS, AAGAB, AARS1, AASDH, AASDHPPT, ABCA1, ABCA10, ABCA2, ABCA3, ABCA5, ABCA9, ABCB1, ABCB7, ABCC3, ABCD3, ABCE1, ABCG1, ABCG2, ABHD10, ABHD13, ABHD17B, ABHD18, ABHD2, ABHD4,
ABHD8, ABI1, ABI2, ABITRAM, ABL2, ABTB3, AC079447.1, ACACA, ACAD9, ACAP2, ACAP3, ACAT1, ACAT2, ACBD3, ACBD5, ACBD7, ACER3, ACLY, ACOX1, ACOX3, ACSL4, ACSL6, ACSS3, ACTL6B, ACTN1,
ACTN2, ACTR10, ACTR2, ACVR1, ACVR1C, ADAM10, ADAM17, ADAM22, ADAM23, ADAM9, ADAMTS1, ADAMTS12, ADAMTS17, ADAMTS9, ADCY5, ADGRA3, ADGRB2, ADGRB3, ADGRF5, ADGRG6, ADGRL2, ADGRL3, ADGRV1, ADIPOR1, ADIPOR2,
ADISSP, ADNP, ADNP2, ADRA2A, ADSL, AEBP1, AFAP1, AFDN, AFF1, AFF2, AFF3, AFP, AFTPH, AGAP1, AGAP3, AGBL5, AGFG1, AGK, AGL, AGO4, AGPAT2, AGPAT3, AGRN, AGTPBP1, AHCTF1,
AHCYL1, AHDC1, AK1, AKAP1, AKAP11, AKAP12, AKAP13, AKAP6, AKT2, AKT3, ALDH3A2, ALDH3B2, ALDH6A1, ALDH9A1, ALDOA, ALG13, ALG2, ALG3, ALG8, ALG9, ALKBH1, ALKBH2, ALKBH8, ALMS1, ALS2,
AMBRA1, AMD1, AMER1, AMER2, AMFR, AMOT, AMOTL1, AMOTL2, ANAPC1, ANGPTL2, ANK1, ANK2, ANK3, ANKDD1A, ANKHD1, ANKHD1-EIF4EBP3, ANKLE1, ANKLE2, ANKRD11, ANKRD17, ANKRD26, ANKRD27, ANKRD28, ANKRD40, ANKRD44,
ANKRD50, ANKRD52, ANKS1A, ANKZF1, ANO10, ANP32A, ANTXR1, ANXA5, AP1AR, AP1B1, AP1M1, AP2A1, AP2B1, AP3S1, AP3S2, AP4E1, AP5B1, AP5M1, AP5S1, APAF1, APBB1, APBB2, APC, APEH, APH1A,
APH1B, APLNR, APLP2, APOD, APOOL, APP, APPBP2, APPL1, APPL2, AQP4, AQR, AR, ARAP1, ARAP2, AREG, ARF4, ARF6, ARFGAP1, ARFGAP2, ARFGEF1, ARFGEF2, ARFGEF3, ARFIP1, ARG2, ARGLU1,
ARHGAP1, ARHGAP11A-SCG5, ARHGAP12, ARHGAP21, ARHGAP23, ARHGAP26, ARHGAP29, ARHGAP32, ARHGAP35, ARHGAP42, ARHGEF10, ARHGEF12, ARHGEF17, ARHGEF18, ARHGEF26, ARHGEF7, ARID4A, ARID4B, ARIH2, ARK2N, ARL1, ARL13B, ARL4A, ARL4C, ARL4D,
ARL6, ARL6IP6, ARL8A, ARLN, ARMC9, ARMCX5, ARMCX5-GPRASP2, ARMH3, ARNT2, ARPC3, ARPC5, ARPC5L, ARPIN-AP3S2, ARRDC3, ARRDC4, ARSB, ARV1, ASAH1, ASAP2, ASB1, ASB7, ASF1B, ASH1L, ASIC1, ASMTL,
ASNS, ASPA, ASPH, ASPM, ASXL1, ASXL2, ATAD2, ATAD2B, ATAD5, ATF3, ATF6, ATF7IP, ATG13, ATG3, ATG5, ATG7, ATL1, ATL2, ATM, ATOX1, ATP10D, ATP11B, ATP1B2, ATP1B3, ATP2B1,
ATP5F1A, ATP5PF, ATP6AP2, ATP6V0A1, ATP6V0A2, ATP6V0D1, ATP6V0E2, ATP6V1F, ATP6V1G1, ATP6V1G2-DDX39B, ATP6V1H, ATP7A, ATP7B, ATP8A2, ATP8B2, ATP9A, ATR, ATRN, ATRNL1, ATRX, ATXN1, ATXN2, ATXN2L, ATXN7L1, ATXN7L3B,
AVL9, AVPI1, AVPR1A, AXIN2, B3GALT1, B4GALNT3, B4GALT4, B4GALT6, BAALC, BACE1, BACH2, BAG1, BAG4, BAG5, BAG6, BAZ1A, BAZ1B, BAZ2B, BBS1, BBS12, BBS2, BCAM, BCAN, BCAS1, BCAT1,
BCKDHA, BCKDK, BCL11B, BCL2, BCL2L1, BCL2L11, BCL6, BCL7C, BCLAF1, BCORL1, BEND3, BHLHE22, BHLHE40, BICD1, BICRAL, BIVM, BLM, BLOC1S1, BLOC1S5-TXNDC5, BLTP1, BLTP2, BLTP3B, BMP2K, BMP7, BNIP2,
BOD1L1, BORA, BORCS7, BRCA1, BRCA2, BRD1, BRD10, BRD2, BRD3, BRD3OS, BRD7, BRD8, BRINP2, BRIP1, BRK1, BRMS1L, BROX, BRPF1, BRWD3, BSN, BTBD1, BTBD3, BTBD8, BTD, BTRC,
BUB1B, BUD23, BZW1, C11orf24, C11orf52, C14orf132, C17orf113, C17orf75, C18orf32, C1orf122, C21orf91, C2CD5, C3, C3orf18, C5orf15, C5orf22, C5orf24, C6orf120, C6orf62, C6orf89, C8orf58, CA10, CAB39, CAB39L, CABLES2,
CABP1, CACNA1A, CACNA2D1, CACNA2D2, CACNB1, CACNB2, CACNB4, CACNG7, CACUL1, CAD, CADM2, CADM3, CADPS, CALCOCO1, CALU, CAMK2A, CAMK2G, CAMK2N1, CAND2, CANX, CAPN2, CAPNS1, CAPRIN1, CAPRIN2, CARD10,
CARNMT1, CARNS1, CARS1, CASK, CASP7, CASTOR2, CATSPERB, CBFA2T2, CBLL1, CBLN4, CBX2, CBX5, CCDC117, CCDC126, CCDC127, CCDC149, CCDC15, CCDC150, CCDC177, CCDC186, CCDC47, CCDC6, CCDC68, CCDC85A, CCDC86,
CCDC88A, CCDC93, CCDC97, CCNB2, CCND3, CCNI2, CCNK, CCNL2, CCNY, CCNYL1, CCP110, CCPG1, CCSAP, CCSER1, CCSER2, CD109, CD163L1, CD200, CD24, CD274, CD2AP, CD36, CD47, CD59, CD63,
CD81, CD9, CD93, CDC16, CDC25C, CDC42, CDC42BPA, CDC42BPB, CDC42SE1, CDC50A, CDC50B, CDC5L, CDC7, CDC73, CDCA2, CDCA8, CDCP1, CDH1, CDH11, CDH8, CDK1, CDK12, CDK14, CDK17, CDK19,
CDK2AP1, CDK5, CDK5R2, CDK5RAP2, CDK5RAP3, CDK8, CDKL2, CDKN2AIP, CDS2, CDYL, CDYL2, CEBPB, CEBPZ, CELF1, CELF4, CELF5, CELSR1, CENPE, CENPI, CENPN, CENPO, CENPP, CEP120, CEP128, CEP135,
CEP15, CEP170, CEP170B, CEP192, CEP20, CEP250, CEP350, CEP55, CEP57, CEP68, CEP83, CEP85, CEP97, CERK, CERS4, CFAP20, CHAC1, CHCHD5, CHD1, CHD2, CHD3, CHD6, CHIC1, CHIC2, CHL1,
CHM, CHMP1B, CHMP3, CHMP4C, CHN1, CHORDC1, CHP1, CHPT1, CHST15, CHST3, CHST7, CHSY3, CHTF18, CHTF8, CHUK, CIC, CINP, CIP2A, CIPC, CIT, CKAP2L, CKAP5, CLASP1, CLASP2, CLCN4,
CLEC18A, CLIC1, CLIC4, CLINT1, CLIP4, CLMP, CLOCK, CLTCL1, CLUH, CLVS2, CMAS, CMC1, CMIP, CMTM4, CMTM7, CMYA5, CNBP, CNKSR2, CNNM2, CNNM4, CNOT1, CNOT10, CNOT2, CNOT6L, CNOT7,
CNOT9, CNPY2, CNR1, CNST, CNTFR, CNTNAP2, CNTNAP4, CNTROB, COA5, COA6, COASY, COBL, COBLL1, COG3, COG4, COG5, COL12A1, COL14A1, COL3A1, COL4A4, COL4A5, COL5A1, COL6A1, COL6A3, COL7A1,
COMMD10, COP1, COPB1, COPE, COPG1, COPG2, COPS4, COPS7B, COQ10B, COQ6, COQ9, CORO1B, COX5A, COX6B1, COX7B, COX8A, CPAP, CPB1, CPD, CPEB2, CPEB3, CPLANE1, CPLX1, CPLX2, CPM,
CPNE2, CPNE8, CPS1, CPSF3, CPSF4, CPSF6, CPT2, CRACD, CRAMP1, CRBN, CREB1, CREB3L1, CREB3L2, CREBRF, CRIP1, CRIPT, CRISPLD2, CROT, CRTC1, CRY1, CRYBG1, CRYBG3, CRYZL1, CS, CSE1L,
CSGALNACT2, CSMD3, CSNK1G1, CSNK1G3, CSNK2A1, CSPG4, CSPP1, CSRNP3, CSTF1, CSTF2T, CSTF3, CTBP1, CTBP2, CTCF, CTDSPL, CTNNAL1, CTNNBL1, CTNND1, CTNND2, CTPS2, CTR9, CTTNBP2, CUL3, CUL4A, CUL4B,
CUL5, CUTA, CUX2, CWC27, CXADR, CXCL12, CXCL2, CXXC1, CXXC5, CYB5R3, CYBRD1, CYFIP1, CYFIP2, CYLD, CYP20A1, CYP26B1, CYRIA, CYRIB, DAAM1, DACH2, DAP, DAPK1, DARS1, DARS2, DBI,
DBN1, DBNL, DBR1, DBT, DCAF10, DCAF13, DCAF16, DCAF17, DCAF5, DCAF6, DCAF7, DCAF8, DCBLD2, DCLK1, DCP2, DCPH1, DCTN1, DCTN2, DCTN4, DCTN5, DCTN6, DCUN1D1, DCUN1D4, DCUN1D5, DDAH1,
DDI2, DDR1, DDX1, DDX10, DDX11, DDX17, DDX18, DDX3X, DDX42, DDX46, DDX50, DDX51, DDX52, DDX59, DEF8, DEK, DENND1A, DENND1B, DENND4A, DENND4C, DENND5A, DENND5B, DENND6A, DENND6B, DEPDC1,
DEPDC1B, DEPDC5, DERA, DERL1, DERPC, DFFA, DGKB, DGKI, DGLUCY, DHODH, DHRS11, DHRS7, DHX29, DHX30, DHX57, DHX8, DIAPH1, DICER1, DIP2A, DIP2B, DIP2C, DIRAS2, DIS3, DIS3L, DISP1,
DKK1, DKK3, DLAT, DLG1, DLG2, DLG3, DLG5, DLGAP5, DLL4, DLST, DLX5, DMAP1, DMXL1, DMXL2, DNA2, DNAAF9, DNAH5, DNAJB14, DNAJB6, DNAJB9, DNAJC1, DNAJC10, DNAJC13, DNAJC15, DNAJC21,
DNAJC6, DNAJC8, DNAL1, DNM1, DNM1L, DNM3, DNMBP, DNMT1, DNMT3B, DOCK10, DOCK3, DOCK4, DOCK5, DOCK8, DOCK9, DOK4, DOK6, DOLK, DOP1A, DOP1B, DPAGT1, DPF2, DPP3, DPP4, DPY19L4,
DR1, DROSHA, DSC2, DSCAM, DSCAML1, DSEL, DSG2, DSP, DST, DTNA, DTWD2, DUS2, DUS4L, DUS4L-BCAP29, DUSP10, DUSP4, DVL2, DVL3, DYNC1H1, DYNC1I1, DYNC1I2, DYNC1LI1, DYNC1LI2, DYNC2H1, DYNC2I2,
DYNLL1, DYNLL2, DYRK1A, DYRK2, E2F3, E2F5, E2F6, E2F8, ECD, ECHDC1, ECHS1, ECI2, ECT2, EDC3, EDN1, EEA1, EEF1AKMT2, EEF1AKMT3, EFCAB14, EFCAB6, EFEMP1, EFHD2, EFNA1, EFNB2, EGFR,
EGLN1, EGLN2, EGR4, EHBP1, EHBP1L1, EHD1, EHF, EHHADH, EHMT2, EI24, EIF1AX, EIF1B, EIF2S3, EIF3D, EIF3F, EIF3H, EIF4EBP2, EIF4ENIF1, EIF4G3, EIF5, EIF5B, ELAPOR2, ELAVL2, ELAVL3, ELF2,
ELK1, ELL, ELL2, ELMOD1, ELOA, ELOVL1, ELOVL5, ELOVL7, ELP1, ELP2, EMB, EMC1, EMC10, EMC3, EMC4, EMC6, EMC8, EML1, EML6, ENO1, ENOPH1, ENOSF1, ENOX1, ENPP2, ENPP4,
ENPP5, ENPP6, ENSG00000125695, ENSG00000144785, ENSG00000188223, ENSG00000228144, ENSG00000251537, ENSG00000254692, ENSG00000255339, ENSG00000255872, ENSG00000256349, ENSG00000256646, ENSG00000257921, ENSG00000258529, ENSG00000258674, ENSG00000258677, ENSG00000259529, ENSG00000261147, ENSG00000264058, ENSG00000264324, ENSG00000266086, ENSG00000266202, ENSG00000267022, ENSG00000267699, ENSG00000268083,
ENSG00000269242, ENSG00000270149, ENSG00000271741, ENSG00000272772, ENSG00000272916, ENSG00000273088, ENSG00000273155, ENSG00000273217, ENSG00000274944, ENSG00000281938, ENSG00000282034, ENSG00000283189, ENSG00000283321, ENSG00000283515, ENSG00000283761, ENSG00000283782, ENSG00000284431, ENSG00000284946, ENSG00000285130, ENSG00000285253, ENSG00000285304, ENSG00000285542, ENSG00000285547, ENSG00000285589, ENSG00000285779,
ENSG00000285827, ENSG00000285837, ENSG00000285839, ENSG00000285897, ENSG00000285953, ENSG00000285982, ENSG00000286001, ENSG00000287694, ENSG00000287856, ENSG00000288591, ENSG00000288637, ENSG00000288640, ENSG00000288674, ENSG00000288681, ENSG00000288721, ENSG00000288725, ENSG00000288841, ENSG00000288894, ENSG00000289027, ENSG00000289694, ENSG00000289720, ENSG00000289758, ENSG00000290263, ENSG00000291315, ENTPD1,
ENTPD4, ENTPD5, ENTPD6, ENTPD7, ENY2, EP300, EP400, EPB41L2, EPCAM, EPDR1, EPG5, EPHA3, EPHA4, EPHA5, EPHA6, EPHA7, EPM2AIP1, EPN2, EPOP, EPRS1, EPS15, ERAL1, ERBB3, ERBB4, ERC1,
ERCC4, ERCC6, ERG, ERH, ERI2, ERICH1, ERICH3, ERLEC1, ERMARD, ERMN, ERO1A, ERO1B, ERVK3-1, ESRP2, ESYT1, ESYT2, ETF1, ETFDH, ETNK1, ETS1, ETV1, ETV3, ETV6, EVI5, EWSR1,
EXOC4, EXOC6, EXOC6B, EXOC8, EXT1, EXT2, EYA4, EZH2, F11R, F2R, F3, FAABTP, FADS2, FAF1, FAF2, FAHD2A, FAIM, FAM114A1, FAM117B, FAM120C, FAM133A, FAM133B, FAM135B, FAM13B, FAM149B1,
FAM162B, FAM168A, FAM168B, FAM169A, FAM171B, FAM174A, FAM185A, FAM20B, FAM20C, FAM217B, FAM43A, FAM53B, FAM76B, FANCA, FANCE, FANCF, FANCI, FANCM, FAR1, FASTKD5, FAT3, FAT4, FBH1, FBLN5, FBN1,
FBN2, FBN3, FBRS, FBXL13, FBXL17, FBXL19, FBXL20, FBXL4, FBXL5, FBXL7, FBXO21, FBXO25, FBXO33, FBXO34, FBXO38, FBXO45, FBXO5, FBXW11, FBXW2, FBXW7, FCHO2, FECH, FEM1A, FEM1B, FEM1C,
FERRY3, FGD6, FGF13, FGF14, FGF9, FGFR1, FGFR3, FH, FHDC1, FHL1, FHOD3, FIGNL1, FIS1, FKBP15, FKBP8, FKBP9, FLOT1, FLRT2, FLVCR1, FMC1-LUC7L2, FMN2, FMNL2, FMNL3, FN1, FNBP1,
FNBP1L, FNDC1, FNDC3A, FOCAD, FOXA1, FOXC1, FOXJ3, FOXK2, FOXL2NB, FOXN3, FOXO1, FOXO3, FOXQ1, FRAS1, FRK, FRMD6, FRRS1L, FRYL, FSD1L, FST, FSTL1, FSTL3, FSTL4, FUBP3, FUNDC2,
FYB1, FYN, FZD1, FZD10, FZD3, FZD4, FZD5, G0S2, G3BP2, GAA, GAB1, GABBR2, GABPA, GABPB2, GABRA4, GABRB1, GABRB2, GABRB3, GALK2, GALNT10, GALNT11, GALNT12, GALNT4, GANAB, GAREM1,
GARRE1, GART, GAS7, GASK1B, GATA2, GATA3, GATA4, GATA6, GCC2, GDA, GDE1, GDF10, GDPD5, GEMIN4, GEN1, GET3, GFM2, GFOD1, GFPT1, GGA2, GGA3, GGNBP2, GGT5, GHITM, GHR,
GIGYF2, GIMAP1, GIMAP4, GIPC1, GIT2, GK5, GLE1, GLG1, GLI3, GLIS2, GLIS3, GLMN, GLRB, GLRX2, GLT8D1, GLT8D2, GLUD2, GMCL1, GMEB2, GNA11, GNA12, GNA13, GNAI2, GNAQ, GNAZ,
GNB2, GNB4, GNG12, GNL1, GNL3L, GNPAT, GNPTAB, GNS, GOLGA1, GOLGA4, GOLGA7, GOLGB1, GOLIM4, GOLM1, GOLM2, GOLT1B, GOPC, GORASP2, GOSR1, GPAT2, GPATCH11, GPATCH2L, GPBP1L1, GPCPD1, GPD2,
GPI, GPKOW, GPM6B, GPNMB, GPR107, GPR12, GPR137C, GPR155, GPR158, GPR180, GPR37, GPR63, GPR85, GPRASP3, GPRC5A, GPRIN1, GPRIN3, GRAMD1B, GRAMD2B, GRB10, GREB1, GREB1L, GRHL1, GRHL2, GRHL3,
GRIA1, GRIA2, GRIA3, GRIA4, GRIK3, GRIN2A, GRIN2B, GRINA, GRK6, GRM3, GRM5, GSK3A, GSK3B, GSR, GSTM3, GSTO2, GTF2A1, GTF2B, GTF2E2, GTF2H1, GTF2H2, GTF3C1, GTF3C2, GTF3C3, GTF3C5,
GTPBP1, GTPBP10, GUCY1A2, GUCY1B1, GULP1, GXYLT1, GYG1, H1-0, H1-4, H2AC21, H2AZ2, H2BC18, H2BC21, H2BC3, H2BC8, H3C1, H3C13, HACL1, HADH, HAGH, HAPLN4, HAPSTR1, HAT1, HAUS3, HCCS,
HCFC1, HCRTR2, HDAC2, HDAC4, HDAC8, HDLBP, HEATR1, HEATR5A, HEATR5B, HEATR6, HECTD1, HECTD2, HECTD4, HECW1, HECW2, HELLS, HELZ, HELZ2, HEPACAM, HERC1, HERC2, HERC4, HEXB, HGSNAT, HHIP,
HIBADH, HIC2, HINT3, HIP1, HIPK1, HIPK2, HIPK3, HIRA, HIVEP2, HIVEP3, HK2, HLF, HLTF, HMCN1, HMG20A, HMGA2, HMGB3, HMGXB4, HMMR, HNF1B, HNRNPA3, HNRNPC, HNRNPD, HNRNPF, HNRNPH2,
HNRNPH3, HNRNPLL, HNRNPUL1, HNRNPUL2, HNRNPUL2-BSCL2, HOMEZ, HOXA10, HOXB8, HP1BP3, HPS1, HS3ST2, HS3ST3B1, HS3ST4, HS3ST5, HS6ST2, HS6ST3, HSBP1L1, HSD17B11, HSD17B2, HSDL1, HSDL2, HSF2, HSPA4, HSPA4L, HSPA8,
HSPB2-C11orf52, HSPB7, HSPD1, HTT, HYAL3, HYCC2, IAH1, IARS2, ICA1, ICAM5, ICE2, ICMT, ID1, ID3, ID4, IDE, IDH1, IER5L, IFIH1, IFIT1, IFITM1, IFITM2, IFITM3, IFNGR1, IFRD1,
IFRD2, IFT38, IFT57, IFT70A, IGF2BP1, IGFBP4, IGFBP5, IGSF3, IGSF8, IGSF9B, IKBKB, IKZF4, IL1RAPL1, IL2RB, IL4R, IL7R, ILDR2, ILF2, ILRUN, IMMT, IMPACT, IMPDH1, ING3, INHBB, INO80B-WBP1,
INPP5A, INPP5B, INPP5F, INPP5K, INSIG1, INSM1, INSR, INTS10, INTS11, INTS2, INTS3, INTS6, INTS6L, INTS7, INTU, IP6K1, IPO5, IPO7, IPO8, IPO9, IQCB1, IQCJ-SCHIP1, IQGAP3, IQSEC1, IREB2,
IRF2BP2, IRGQ, IRS1, ISCU, ISL2, ISOC1, ITCH, ITFG1, ITGA1, ITGA2, ITGA5, ITGA6, ITGAV, ITGB1BP1, ITM2A, ITM2C, ITPR1, ITPRIPL2, ITSN2, IVNS1ABP, JADE1, JADE2, JAG2, JAK1, JAK2,
JAKMIP1, JAKMIP2, JAM2, JDP2, JMJD6, JMY, JPH1, KALRN, KANSL1L, KANSL2, KARS1, KAT14, KAT6A, KAT6B, KATNAL1, KBTBD11-OT1, KBTBD3, KBTBD6, KBTBD8, KCMF1, KCNA3, KCNA4, KCNAB3, KCNB2, KCND3,
KCNF1, KCNJ4, KCNMA1, KCNN3, KCNQ3, KCNT2, KCTD10, KCTD12, KCTD15, KCTD16, KCTD3, KCTD5, KCTD8, KDELR1, KDM1B, KDM2A, KDM2B, KDM3B, KDM4A, KDM4C, KDM5A, KDM5D, KDM6A, KDM6B, KHDC4,
KHDRBS2, KIAA0232, KIAA0319L, KIAA0586, KIAA1217, KIAA1549, KIAA1549L, KIAA1958, KIDINS220, KIF13A, KIF13B, KIF14, KIF16B, KIF1B, KIF20A, KIF21A, KIF21B, KIF23, KIF27, KIF2A, KIF2C, KIF3A, KIF5A, KIF5C, KITLG,
KLC2, KLF11, KLF12, KLF3, KLF4, KLF6, KLF7, KLF8, KLF9, KLHDC10, KLHDC3, KLHL1, KLHL13, KLHL18, KLHL32, KLHL4, KLHL42, KLHL5, KMT2B, KMT2D, KMT5B, KPNA4, KPNA5, KRAS, KRR1,
KTN1, L3MBTL3, LAMB1, LAMP1, LAMP2, LAMTOR3, LANCL2, LANCL3, LAPTM4A, LAPTM4B, LARGE1, LARP1, LARP4B, LARS1, LARS2, LASP1, LATS1, LATS2, LBR, LCA5, LDLRAD3, LEMD2, LEPR, LGALSL, LGMN,
LHFPL2, LHX1, LHX2, LHX6, LIG4, LIMCH1, LIMK2, LIN52, LIN54, LIN7C, LIN9, LMBR1, LMBRD1, LMBRD2, LMF2, LMLN, LMNB2, LMO3, LMO4, LMO7, LMOD2, LNPK, LNX1, LNX2, LOC122539214,
LOC730098, LONP2, LONRF1, LONRF2, LOX, LOXL2, LPAR1, LPAR2, LPCAT3, LPGAT1, LPP, LRBA, LRCH1, LRCH2, LRCH3, LRIF1, LRIG2, LRP1, LRP12, LRP1B, LRP5, LRP6, LRRC1, LRRC14, LRRC3,
LRRC36, LRRC41, LRRC42, LRRC55, LRRC58, LRRC7, LRRC70, LRRC8A, LRRC8E, LRRCC1, LRRN3, LRWD1, LSM14B, LSS, LTA4H, LTBP1, LTBP2, LTN1, LUC7L3, LURAP1L, LY6K, LYRM1, LYRM7, LYRM9, LYSMD3,
LYST, LZTFL1, LZTS2, MACIR, MACO1, MACROH2A1, MAD2L1, MADD, MAG, MAGEE1, MAGI1, MAGI2, MAGI3, MAGT1, MAL2, MAMDC2, MAMLD1, MAN1A1, MAN1A2, MAN2B1, MANF, MAOB, MAP1LC3B, MAP2, MAP2K4,
MAP2K6, MAP3K3, MAP3K4, MAP3K7, MAP3K9, MAP4K3, MAP7D2, MAPK1, MAPK10, MAPK14, MAPK1IP1L, MAPK4, MAPK8, MAPK8IP3, MAPK9, MAPKAP1, MAPKAPK5, MAPRE2, MARCHF5, MARCHF8, MARCKS, MARCKSL1, MARF1, MARK1, MARS1,
MAST1, MAST4, MASTL, MAT2B, MATCAP2, MATR3, MBD4, MBD5, MBD6, MBIP, MBLAC2, MBNL2, MBNL3, MBTD1, MBTPS1, MBTPS2, MCF2L2, MCFD2, MCM3AP, MCM6, MCM7, MCOLN1, MCTP1, MCTS1, MDC1,
MDGA2, MDH2, MDN1, ME1, ME2, MECOM, MED12, MED12L, MED13, MED14, MED23, MED31, MEF2D, MEGF6, MEGF9, MEIS1, MELK, MEMO1, MET, METAP2, METTL2A, METTL3, METTL4, MEX3A, MEX3D,
MFF, MFHAS1, MFN1, MFSD6, MFSD8, MGA, MGAT5, MGLL, MIA-RAB4B, MIA3, MICB, MICU3, MID2, MIDN, MIER3, MIF, MIGA1, MINDY3, MKNK2, MKRN1, MLH3, MLLT1, MLLT3, MLLT6, MMAB,
MMD, MMGT1, MMP24, MMS19, MMS22L, MN1, MNT, MOAP1, MOB1A, MOB3A, MOB4, MOCOS, MON1A, MON1B, MON2, MORF4L1, MORF4L2, MOSPD1, MOSPD2, MOV10, MPC1, MPDZ, MPHOSPH8, MPHOSPH9, MPPED1,
MPRIP, MPV17, MPV17L, MRAP2, MRAS, MRPL15, MRPL3, MRPL30, MRPL35, MRPL48, MRPL52, MRPS18B, MRS2, MRTFA, MRTFB, MSANTD3, MSANTD3-TMEFF1, MSH2, MSH5, MSH5-SAPCD1, MSI1, MSI2, MSL1, MSL3, MSMO1,
MTA2, MTAP, MTBP, MTCH2, MTCL1, MTCL2, MTDH, MTF1, MTF2, MTHFD1, MTHFD2, MTMR1, MTMR10, MTMR12, MTMR3, MTMR4, MTMR6, MTMR9, MTREX, MTURN, MTUS1, MTUS2, MTX2, MUC16, MUC20,
MXD1, MXI1, MYBL2, MYBPC3, MYCBP2, MYH10, MYH9, MYL12B, MYL7, MYLIP, MYLK, MYO10, MYO19, MYO1C, MYO1D, MYO1E, MYO5A, MYO6, MYO9A, MYO9B, MYOF, MYOM1, MYRIP, MYSM1, MYT1L,
MZT1, MZT2B, NAA25, NAALAD2, NACA, NACC2, NADK2, NADSYN1, NALCN, NAP1L3, NAPA, NAPB, NAPEPLD, NAPG, NARS1, NAV1, NAXE, NBAS, NBEAL1, NBN, NCAM1, NCAM2, NCAN, NCAPD2, NCAPG,
NCAPG2, NCAPH, NCBP1, NCBP3, NCDN, NCKAP1, NCKAP5, NCKIPSD, NCOA1, NCOA6, NCOR1, NCOR2, NCS1, NDC1, NDRG3, NDST1, NDST2, NDST3, NDUFA13, NDUFA5, NDUFAF4, NDUFAF6, NDUFS1, NDUFS5, NECAB1,
NECAP1, NECTIN2, NECTIN4, NEDD4, NEDD9, NEFM, NEGR1, NELFCD, NELL1, NELL2, NEMP1, NEMP2, NEO1, NETO2, NEURL1, NEURL1B, NFAT5, NFATC3, NFE2L2, NFIB, NFIC, NFIX, NFKBIZ, NFXL1, NFYB,
NGEF, NGLY1, NHERF1, NHERF2, NHLRC2, NICN1, NIN, NIPA1, NIPA2, NIPAL2, NIPBL, NIPSNAP3B, NIT2, NKAIN2, NKAP, NKIRAS1, NKTR, NKX6-1, NLE1, NLGN1, NLK, NLRP1, NME1, NME7, NMI,
NMNAT1, NMNAT2, NNAT, NNT, NOC3L, NOL11, NOL4, NOL6, NOMO2, NONO, NOP9, NOTCH1, NOTCH2, NOVA1, NPC1, NPEPPS, NPRL3, NPTN, NPTX1, NPTXR, NR1D2, NR2C1, NR2C2, NR2E1, NR2F1,
NR2F2, NR3C1, NR4A3, NRAP, NRBP1, NRBP2, NRCAM, NRDC, NRIP1, NRM, NRP1, NRXN2, NSD3, NSUN4, NSUN6, NT5C3A, NTNG1, NTPCR, NTRK3, NTS, NUAK1, NUCB1, NUDCD3, NUDT11, NUDT12,
NUDT3, NUDT9, NUMA1, NUP107, NUP133, NUP155, NUP160, NUP188, NUP214, NUP35, NUP43, NUP50, NUP54, NUP88, NUP98, NXN, NXPH1, NYAP1, NYAP2, OAZ2, OBSCN, OBSL1, OCIAD1, OCLN, OCRL,
ODF2L, ODR4, OGDH, OGFOD1, OGFOD3, OGFRL1, OGT, OLFM2, OLFM3, ONECUT2, OPA1, OPCML, OS9, OSBP, OSBPL11, OSBPL1A, OSBPL6, OSBPL8, OSBPL9, OSER1, OSGEP, OSGEPL1, OSGIN2, OSMR, OSTF1,
OTOGL, OTUD1, OTUD6B, OTUD7B, OTULIN, OTX1, OXNAD1, OXR1, OXSR1, P2RY1, P4HB, P4HTM, PABIR2, PABPC1, PABPC3, PAF1, PAG1, PAGR1, PAIP1, PAIP2B, PAK2, PALM2AKAP2, PALS1, PAM, PAN2,
PANX1, PAPOLG, PAPPA, PAPSS1, PAPSS2, PAQR3, PAQR7, PAQR8, PARP14, PARP6, PARP9, PARS2, PATL1, PAWR, PAX5, PAXBP1, PAXIP1, PBK, PBRM1, PBX3, PCBP1, PCBP2, PCDH1, PCDH11X, PCDH18,
PCDH7, PCDH9, PCDHA1, PCDHA10, PCDHA11, PCDHA12, PCDHA13, PCDHA2, PCDHA3, PCDHA4, PCDHA5, PCDHA6, PCDHA7, PCDHA8, PCDHA9, PCDHAC1, PCDHAC2, PCDHGA6, PCDHGB5, PCDHGC4, PCF11, PCGF5, PCIF1, PCK1, PCLO,
PCMT1, PCMTD1, PCNT, PCNX4, PCSK1, PCSK2, PCYOX1, PCYOX1L, PCYT2, PDCD11, PDCD5, PDCD6, PDCD6IP, PDE12, PDE1B, PDE4DIP, PDE7B, PDE8A, PDGFA, PDGFC, PDGFRA, PDHA1, PDHB, PDHX, PDIA3,
PDK4, PDLIM5, PDPK1, PDPR, PDS5A, PDS5B, PDSS1, PDXK, PDZD8, PEAK1, PEBP1, PEDS1-UBE2V1, PEF1, PEG10, PEG3, PELI1, PELP1, PER2, PER3, PET117, PEX12, PEX13, PEX3, PEX5L, PFDN1,
PFKM, PGAP1, PGAP4, PGBD4, PGBD5, PGK1, PGM1, PGM2, PGM3, PGR, PGRMC1, PGRMC2, PHACTR2, PHACTR4, PHAX, PHB1, PHC3, PHF1, PHF21A, PHF3, PHF6, PHKB, PHLDB2, PHLPP2, PHTF1,
PHYHIPL, PI15, PIAS2, PIAS3, PIBF1, PIEZO1, PIEZO2, PIGG, PIGM, PIGQ, PIGT, PIGU, PIGW, PIGY, PIK3AP1, PIK3C2B, PIK3C3, PIK3CB, PIK3R1, PIK3R4, PIKFYVE, PIM2, PIM3, PIP4K2A, PIP4K2B,
PIP4K2C, PIP4P1, PIP5K1A, PIP5K1B, PIP5K1C, PITPNA, PITPNB, PITPNM1, PITPNM2, PITPNM3, PJA1, PKD1, PKD2, PKIA, PKN2, PKNOX1, PKP1, PKP2, PLA2G15, PLAA, PLAAT1, PLAG1, PLAGL2, PLAT, PLAUR,
PLBD2, PLCB4, PLCG1, PLCH1, PLCL1, PLCXD1, PLD5, PLD6, PLEKHA1, PLEKHA2, PLEKHA5, PLEKHB1, PLEKHG1, PLEKHH1, PLEKHH2, PLEKHM2, PLEKHM3, PLEKHO1, PLK2, PLN, PLOD1, PLPP2, PLPP4, PLPPR1, PLPPR4,
PLRG1, PLS3, PLSCR1, PLSCR3, PLXDC2, PLXNA1, PLXNA2, PLXNA4, PLXNB2, PLXNC1, PLXND1, PMP2, PMP22, PMPCB, PMVK, PNISR, PNLIP, PNMA1, PNMA3, PNPO, PNPT1, PNRC1, POC1B, POC1B-GALNT4, POF1B,
POFUT2, POGLUT1, POGLUT3, POLA1, POLB, POLD1, POLD2, POLD3, POLDIP3, POLE, POLE2, POLE3, POLH, POLN, POLQ, POLR1B, POLR1E, POLR3A, POLR3C, POLR3K, POLRMT, POM121C, POP1, POP7, PORCN,
PPARGC1B, PPAT, PPFIA1, PPFIA2, PPFIA3, PPHLN1, PPIB, PPIG, PPIL3, PPIL4, PPIP5K2, PPM1A, PPM1E, PPM1F, PPM1H, PPME1, PPP1CB, PPP1R10, PPP1R11, PPP1R12B, PPP1R15B, PPP1R16B, PPP1R2, PPP1R26, PPP1R3B,
PPP1R3C, PPP1R3D, PPP1R9A, PPP1R9B, PPP2CA, PPP2R5A, PPP2R5E, PPP3CA, PPP6R1, PPP6R3, PQBP1, PRAF2, PRC1, PRDM15, PRDM6, PRDX1, PRDX5, PREB, PRELID3B, PREP, PREX1, PREX2, PRICKLE2, PRKAA2, PRKAB2,
PRKCB, PRKCE, PRKCI, PRKD2, PRLR, PRMT1, PRMT2IP, PRMT3, PRMT7, PRMT9, PRNP, PRP4K, PRPF19, PRPF38A, PRPF4, PRPF40A, PRPF8, PRPS2, PRR11, PRR14L, PRR18, PRR7, PRRC1, PRRC2B, PRRC2C,
PRRG4, PRSS16, PRUNE1, PRUNE2, PSD3, PSEN1, PSIP1, PSMA2, PSMB1, PSMB2, PSMB3, PSMB6, PSMB7, PSMD1, PSMD12, PSMD14, PSMD3, PSMD4, PSMD6, PSME4, PSMG1, PSMG2, PTBP1, PTBP2, PTBP3,
PTCD2, PTCD3, PTCH1, PTCHD1, PTEN, PTGFRN, PTGR1, PTP4A1, PTPDC1, PTPN1, PTPN11, PTPN14, PTPN23, PTPN3, PTPN4, PTPN9, PTPRD, PTPRE, PTPRF, PTPRG, PTPRJ, PTPRK, PTPRM, PTPRO, PTPRR,
PTPRT, PTPRZ1, PTTG1, PUM1, PURA, PURB, PURG, PUS3, PUS7, PVR, PXDN, PXK, PXMP2, PYGO1, PYGO2, PYURF, QKI, QTMAN, R3HDM1, R3HDM2, RAB10, RAB11B, RAB18, RAB21, RAB22A,
RAB23, RAB2A, RAB30, RAB31, RAB35, RAB3B, RAB3C, RAB3GAP1, RAB3GAP2, RAB3IP, RAB4B, RAB4B-EGLN2, RAB5B, RAB5C, RAB5IF, RAB6A, RAB6B, RAB7A, RAB8B, RAB9A, RABEP1, RABGAP1, RABL2A, RACGAP1, RAD23B,
RAD50, RAD51, RAD51C, RAD54L2, RAE1, RAI14, RALA, RALGPS1, RALGPS2, RANBP1, RANBP10, RANBP6, RAP1A, RAP1B, RAP1GAP2, RAP2A, RAP2B, RAPGEF1, RAPGEF2, RAPGEF6, RARA, RASA2, RASAL1, RASAL2, RASGRF1,
RASL10B, RASL11B, RAVER1, RBBP4, RBBP6, RBFOX3, RBM12, RBM12B, RBM14, RBM14-RBM4, RBM17, RBM23, RBM24, RBM25, RBM27, RBM27-POU4F3, RBM33, RBM34, RBM41, RBM47, RBM48, RBMS2, RBPMS, RBSN, RC3H1,
RC3H2, RCAN1, RCBTB2, RCC2, RCHY1, RCN2, RCOR3, RDH11, RDH14, RECK, REEP1, REEP3, REL, RELCH, RELN, REPS2, RERE, RETREG2, RETREG3, RETSAT, RFC1, RFC5, RFFL, RFTN1, RFWD3,
RFX1, RFX3, RFXAP, RGMB, RGP1, RGPD6, RGS14, RGS16, RGS17, RGS4, RHOA, RHOBTB1, RHOBTB3, RHOG, RHOT1, RIF1, RIMKLB, RIMOC1, RIMS1, RIMS2, RIMS3, RIN2, RIOK1, RIPK2, RIT1,
RLF, RLIG1, RMDN3, RMND1, RND1, RNF11, RNF122, RNF123, RNF13, RNF138, RNF144A, RNF144B, RNF145, RNF146, RNF152, RNF157, RNF167, RNF182, RNF19A, RNF20, RNF213, RNF214, RNF216, RNF217, RNF31,
RNF4, RNF44, RNFT2, RNMT, RO60, ROCK1, ROCK2, RP2, RPA1, RPAP3, RPF1, RPF2, RPIA, RPL19, RPL31, RPL37, RPL6, RPL7, RPN2, RPRD1A, RPRD1B, RPRD2, RPS27A, RPS6KA3, RPS6KA6,
RPS6KC1, RRAGA, RRAGB, RRAGC, RRAGD, RREB1, RRM1, RRM2, RRP15, RSBN1, RSBN1L, RSC1A1, RSF1, RSPO3, RSPRY1, RSRC2, RTF1, RTKN, RTL8B, RTL8C, RTN1, RTN3, RTRAF, RTTN, RUBCN,
RUFY3, RUNDC3B, RUNX2, RXRA, RYR2, S100PBP, SACK1B, SACM1L, SAFB2, SALL3, SAMD12, SAMD4A, SAP18, SAP30L, SAR1A, SAR1B, SARAF, SASH1, SAV1, SBF2, SBNO1, SC5D, SCAF11, SCAF4, SCAF8

microRNA: hsa-miR-194-5p
